# STAT3 (signal transducer and activator of transcription 3) (part 4 of 5)

Organism: Homo sapiens
Source: TFLink, small- and large-scale evidence

Targets, continued:
PIDD1, PIERCE1, PIERCE2, PIEZO1, PIEZO2, PIF1, PIGA, PIGB, PIGBOS1, PIGC, PIGF, PIGG, PIGH, PIGK, PIGL, PIGM, PIGN, PIGO, PIGP, PIGQ, PIGT, PIGU, PIGV, PIGW, PIGX,
PIGY, PIGZ, PIH1D1, PIH1D2, PIK3AP1, PIK3C2A, PIK3C2B, PIK3C2G, PIK3C3, PIK3CA, PIK3CD, PIK3CG, PIK3IP1, PIK3R1, PIK3R2, PIK3R3, PIK3R4, PIK3R5, PIKFYVE, PILRA, PILRB, PIM1, PIM2, PIM3, PIMREG,
PIN1, PIN4, PINK1, PINLYP, PINX1, PIP4K2A, PIP4K2B, PIP4K2C, PIP4P1, PIP4P2, PIP5K1A, PIP5K1B, PIP5K1C, PIP5KL1, PIPOX, PIR, PISD, PITHD1, PITPNA, PITPNB, PITPNC1, PITPNM1, PITPNM2, PITRM1, PITX1,
PITX2, PITX3, PIWIL2, PIWIL4, PJA2, PJVK, PKD1, PKD1L1, PKD1L2, PKD2, PKD2L2, PKDCC, PKDREJ, PKHD1L1, PKIA, PKIB, PKIG, PKM, PKMYT1, PKN1, PKN2, PKN3, PKNOX1, PKNOX2, PKP1,
PKP2, PKP3, PKP4, PLA1A, PLA2G12A, PLA2G15, PLA2G2A, PLA2G2D, PLA2G2E, PLA2G3, PLA2G4A, PLA2G4B, PLA2G4C, PLA2G4D, PLA2G6, PLA2R1, PLAA, PLAAT1, PLAAT2, PLAAT3, PLAAT4, PLAAT5, PLAC1, PLAC8, PLAG1,
PLAGL1, PLAGL2, PLAT, PLAU, PLAUR, PLB1, PLBD1, PLBD2, PLCB1, PLCB2, PLCB3, PLCB4, PLCD1, PLCD3, PLCE1, PLCG1, PLCG2, PLCH1, PLCL2, PLCXD1, PLCXD2, PLCXD3, PLD1, PLD2, PLD3,
PLD4, PLD5, PLD6, PLEC, PLEK, PLEK2, PLEKHA1, PLEKHA2, PLEKHA3, PLEKHA4, PLEKHA5, PLEKHA6, PLEKHA7, PLEKHA8, PLEKHB1, PLEKHB2, PLEKHD1, PLEKHF1, PLEKHF2, PLEKHG1, PLEKHG2, PLEKHG3, PLEKHG4, PLEKHG4B, PLEKHG5,
PLEKHG6, PLEKHH1, PLEKHH2, PLEKHH3, PLEKHJ1, PLEKHM1, PLEKHM2, PLEKHM3, PLEKHN1, PLEKHO1, PLEKHO2, PLEKHS1, PLET1, PLG, PLGRKT, PLIN1, PLIN2, PLIN3, PLIN4, PLIN5, PLK1, PLK2, PLK3, PLK4, PLK5,
PLLP, PLOD1, PLOD2, PLOD3, PLP2, PLPBP, PLPP1, PLPP2, PLPP3, PLPP4, PLPP5, PLPP6, PLPPR2, PLPPR5, PLRG1, PLS1, PLS3, PLSCR1, PLSCR2, PLSCR3, PLSCR4, PLTP, PLVAP, PLXDC1, PLXDC2,
PLXNA2, PLXNA3, PLXNA4, PLXNB1, PLXNB2, PLXNB3, PLXNC1, PLXND1, PM20D2, PMAIP1, PMCH, PMEL, PMEPA1, PMF1, PMFBP1, PML, PMM1, PMM2, PMP22, PMPCA, PMPCB, PMS1, PMS2, PMVK, PNCK,
PNISR, PNKD, PNKP, PNLDC1, PNMA1, PNMA2, PNMA3, PNMA5, PNMA8A, PNMT, PNN, PNO1, PNOC, PNP, PNPLA1, PNPLA2, PNPLA3, PNPLA4, PNPLA5, PNPLA6, PNPLA7, PNPLA8, PNPO, PNPT1, PNRC1,
PNRC2, POC1A, POC1B, POC1B-GALNT4, POC5, PODN, PODNL1, PODXL, PODXL2, POF1B, POFUT1, POFUT2, POFUT3, POFUT4, POGK, POGLUT1, POGLUT2, POGLUT3, POGZ, POLA1, POLA2, POLB, POLD1, POLD2, POLD3,
POLD4, POLDIP2, POLDIP3, POLE, POLE2, POLE3, POLE4, POLG, POLG2, POLH, POLI, POLK, POLM, POLN, POLQ, POLR1A, POLR1B, POLR1C, POLR1D, POLR1E, POLR1F, POLR1G, POLR1H, POLR2A, POLR2B,
POLR2C, POLR2D, POLR2E, POLR2F, POLR2G, POLR2H, POLR2I, POLR2J, POLR2J2, POLR2J3, POLR2K, POLR2L, POLR2M, POLR3A, POLR3B, POLR3C, POLR3D, POLR3E, POLR3F, POLR3G, POLR3GL, POLR3H, POLR3K, POLRMT, POM121,
POM121C, POM121L12, POM121L2, POMGNT2, POMK, POMP, POMT1, POMT2, PON1, PON2, PON3, POP1, POP4, POP5, POP7, POPDC2, POPDC3, POR, PORCN, POSTN, POT1, POTEF, POTEH, POU2AF1, POU2AF3,
POU2F1, POU2F2, POU2F3, POU3F1, POU3F2, POU3F3, POU4F1, POU4F2, POU4F3, POU5F1, POU5F2, POU6F1, POU6F2, PPA1, PPA2, PPAN, PPARA, PPARD, PPARG, PPARGC1A, PPARGC1B, PPAT, PPCDC, PPCS, PPDPF,
PPEF1, PPFIA1, PPFIA2, PPFIA3, PPFIA4, PPFIBP1, PPFIBP2, PPHLN1, PPIA, PPIB, PPIC, PPID, PPIE, PPIF, PPIG, PPIH, PPIL1, PPIL2, PPIL3, PPIL4, PPIL6, PPIP5K2, PPM1A, PPM1B, PPM1D,
PPM1E, PPM1F, PPM1G, PPM1H, PPM1J, PPM1K, PPM1L, PPM1M, PPME1, PPOX, PPP1CA, PPP1CB, PPP1CC, PPP1R10, PPP1R11, PPP1R12A, PPP1R12B, PPP1R12C, PPP1R13B, PPP1R13L, PPP1R14A, PPP1R14B, PPP1R14C, PPP1R15A, PPP1R15B,
PPP1R16A, PPP1R16B, PPP1R18, PPP1R1A, PPP1R1B, PPP1R1C, PPP1R2, PPP1R21, PPP1R26, PPP1R2C, PPP1R35, PPP1R36, PPP1R37, PPP1R3B, PPP1R3C, PPP1R3D, PPP1R3E, PPP1R3F, PPP1R3G, PPP1R7, PPP1R8, PPP1R9B, PPP2CA, PPP2CB, PPP2R1A,
PPP2R1B, PPP2R2A, PPP2R2B, PPP2R2C, PPP2R2D, PPP2R3A, PPP2R3B, PPP2R3C, PPP2R5A, PPP2R5B, PPP2R5C, PPP2R5D, PPP2R5E, PPP3CA, PPP3CB, PPP3CC, PPP3R1, PPP3R2, PPP4C, PPP4R1, PPP4R2, PPP4R3A, PPP4R3B, PPP4R4, PPP5C,
PPP5D1P, PPP6C, PPP6R1, PPP6R2, PPP6R3, PPRC1, PPT1, PPT2, PPTC7, PPWD1, PQBP1, PRAC2, PRADC1, PRAF2, PRAG1, PRAME, PRAMEF20, PRAP1, PRC1, PRCC, PRCD, PRCP, PRDM1, PRDM10, PRDM11,
PRDM12, PRDM14, PRDM15, PRDM2, PRDM4, PRDM5, PRDM8, PRDX1, PRDX2, PRDX3, PRDX4, PRDX5, PRDX6, PREB, PRELID1, PRELID2, PRELID3A, PRELID3B, PRELP, PREP, PREPL, PREX1, PREX2, PRF1, PRG4,
PRH1, PRICKLE1, PRICKLE2, PRICKLE3, PRICKLE4, PRIM1, PRIM2, PRIMA1, PRIMPOL, PRKAA1, PRKAA2, PRKAB1, PRKAB2, PRKACA, PRKACB, PRKAG1, PRKAG2, PRKAG3, PRKAR1A, PRKAR1B, PRKAR2A, PRKAR2B, PRKCA, PRKCB, PRKCD,
PRKCE, PRKCH, PRKCI, PRKCQ, PRKCSH, PRKCZ, PRKD1, PRKD2, PRKD3, PRKDC, PRKG2, PRKN, PRKRA, PRKRIP1, PRLHR, PRLR, PRM2, PRMT1, PRMT2, PRMT2IP, PRMT3, PRMT5, PRMT6, PRMT7, PRMT9,
PRND, PRNP, PROCA1, PROCR, PROKR1, PROM1, PROM2, PRORP, PROS1, PROSER1, PROSER2, PROSER3, PROX1, PRP4K, PRPF18, PRPF19, PRPF3, PRPF31, PRPF38A, PRPF38B, PRPF39, PRPF4, PRPF40A, PRPF40B, PRPF6,
PRPF8, PRPH, PRPS1, PRPS2, PRPSAP1, PRPSAP2, PRR11, PRR12, PRR13, PRR14, PRR14L, PRR15, PRR15L, PRR16, PRR18, PRR22, PRR23A, PRR23B, PRR23E, PRR29, PRR3, PRR34, PRR4, PRR5, PRR5-ARHGAP8,
PRR5L, PRR7, PRRC1, PRRC2A, PRRC2B, PRRC2C, PRRG1, PRRG2, PRRG3, PRRG4, PRRT1, PRRT1B, PRRT2, PRRT3, PRRT4, PRRX1, PRRX2, PRSS12, PRSS16, PRSS2, PRSS21, PRSS22, PRSS23, PRSS27, PRSS3,
PRSS33, PRSS35, PRSS38, PRSS42P, PRSS50, PRSS53, PRSS55, PRSS57, PRSS8, PRTFDC1, PRTG, PRUNE1, PRUNE2, PRX, PRXL2A, PRXL2B, PRXL2C, PSAP, PSAPL1, PSAT1, PSCA, PSD, PSD2, PSD3, PSD4,
PSEN1, PSEN2, PSENEN, PSG6, PSIP1, PSKH1, PSMA1, PSMA2, PSMA3, PSMA4, PSMA5, PSMA6, PSMA7, PSMA8, PSMB1, PSMB10, PSMB3, PSMB4, PSMB5, PSMB6, PSMB7, PSMB8, PSMB9, PSMC1, PSMC2,
PSMC3, PSMC3IP, PSMC4, PSMC5, PSMC6, PSMD1, PSMD10, PSMD11, PSMD12, PSMD13, PSMD14, PSMD2, PSMD3, PSMD4, PSMD5, PSMD6, PSMD7, PSMD8, PSMD9, PSME1, PSME2, PSME3, PSME3IP1, PSME4, PSMF1,
PSMG1, PSMG2, PSMG3, PSMG4, PSORS1C1, PSORS1C2, PSPC1, PSPH, PSPN, PSRC1, PSTK, PSTPIP1, PSTPIP2, PTAFR, PTAR1, PTBP1, PTBP3, PTCD1, PTCD2, PTCD3, PTCH1, PTCH2, PTCHD1, PTCHD4, PTDSS1,
PTDSS2, PTEN, PTF1A, PTGDR, PTGDS, PTGER2, PTGER3, PTGER4, PTGES, PTGES2, PTGES3, PTGES3L, PTGFR, PTGFRN, PTGIR, PTGIS, PTGR1, PTGR2, PTGR3, PTGS2, PTH1R, PTH2, PTH2R, PTHLH, PTK2,
PTK2B, PTK6, PTK7, PTMA, PTMS, PTN, PTOV1, PTP4A1, PTP4A2, PTPA, PTPDC1, PTPMT1, PTPN1, PTPN11, PTPN12, PTPN13, PTPN14, PTPN18, PTPN2, PTPN20, PTPN21, PTPN22, PTPN23, PTPN3, PTPN4,
PTPN6, PTPN9, PTPRA, PTPRC, PTPRCAP, PTPRD, PTPRE, PTPRF, PTPRG, PTPRH, PTPRJ, PTPRK, PTPRM, PTPRN, PTPRN2, PTPRO, PTPRQ, PTPRR, PTPRT, PTPRU, PTRH1, PTRH2, PTRHD1, PTS, PTTG1,
PTTG1IP, PTX3, PUDP, PUF60, PUM1, PUM2, PUM3, PURA, PURB, PURG, PUS1, PUS10, PUS3, PUS7, PUS7L, PUSL1, PVALB, PVALEF, PVR, PVRIG, PWP1, PWP2, PWWP2A, PWWP2B, PWWP3A,
PXDC1, PXDN, PXK, PXMP2, PXMP4, PXN, PXT1, PXYLP1, PYCR1, PYCR2, PYCR3, PYDC1, PYGB, PYGL, PYGM, PYGO2, PYM1, PYROXD1, PYROXD2, PYURF, PYY, QARS1, QDPR, QKI, QNG1,
QPCT, QPCTL, QRFP, QRFPR, QRICH1, QRICH2, QRSL1, QSER1, QSOX1, QSOX2, QTGAL, QTMAN, QTRT1, QTRT2, R3HCC1, R3HCC1L, R3HDM1, R3HDM2, R3HDM4, R3HDML, RAB10, RAB11A, RAB11B, RAB11FIP1, RAB11FIP2,
RAB11FIP3, RAB11FIP4, RAB11FIP5, RAB12, RAB13, RAB14, RAB15, RAB17, RAB18, RAB19, RAB1A, RAB1B, RAB21, RAB22A, RAB23, RAB24, RAB25, RAB26, RAB27A, RAB27B, RAB28, RAB29, RAB2A, RAB2B, RAB30,
RAB31, RAB32, RAB33A, RAB33B, RAB34, RAB35, RAB36, RAB37, RAB39A, RAB39B, RAB3A, RAB3B, RAB3C, RAB3D, RAB3GAP1, RAB3GAP2, RAB3IL1, RAB3IP, RAB40B, RAB40C, RAB41, RAB43, RAB4A, RAB4B, RAB5A,
RAB5B, RAB5C, RAB5IF, RAB6A, RAB6B, RAB6D, RAB7A, RAB7B, RAB8A, RAB8B, RAB9A, RAB9B, RABAC1, RABEP1, RABEP2, RABEPK, RABGAP1, RABGAP1L, RABGEF1, RABGGTA, RABGGTB, RABIF, RABL2A, RABL2B, RABL3,
RABL6, RAC1, RAC2, RAC3, RACGAP1, RACK1, RAD1, RAD17, RAD18, RAD21, RAD21L1, RAD23A, RAD23B, RAD50, RAD51, RAD51AP1, RAD51AP2, RAD51B, RAD51C, RAD51D, RAD52, RAD54B, RAD54L, RAD54L2, RAD9A,
RAD9B, RADIL, RAE1, RAET1E, RAET1G, RAET1L, RAF1, RAG1, RAI1, RAI14, RAI2, RALA, RALB, RALBP1, RALGAPA1, RALGAPA2, RALGAPB, RALGDS, RALGPS1, RALGPS2, RALY, RAMAC, RAMP1, RAMP2, RAMP3,
RAN, RANBP1, RANBP10, RANBP17, RANBP2, RANBP3, RANBP6, RANBP9, RANGAP1, RANGRF, RAP1A, RAP1B, RAP1GAP, RAP1GAP2, RAP1GDS1, RAP2A, RAP2B, RAP2C, RAPGEF1, RAPGEF2, RAPGEF3, RAPGEF4, RAPGEF5, RAPGEF6, RAPH1,
RAPSN, RARA, RARB, RARG, RARRES1, RARS1, RARS2, RASA1, RASA2, RASA3, RASAL1, RASAL2, RASAL3, RASD1, RASD2, RASEF, RASGEF1B, RASGEF1C, RASGRF1, RASGRF2, RASGRP1, RASGRP2, RASGRP3, RASGRP4, RASIP1,
RASL10B, RASL11A, RASL11B, RASL12, RASSF1, RASSF10, RASSF2, RASSF3, RASSF4, RASSF5, RASSF6, RASSF7, RASSF8, RAVER1, RAVER2, RAX2, RB1, RB1CC1, RBAK, RBAK-RBAKDN, RBBP4, RBBP5, RBBP6, RBBP7, RBBP8,
RBBP8NL, RBBP9, RBCK1, RBFA, RBFOX2, RBIS, RBKS, RBL1, RBL2, RBM10, RBM11, RBM12, RBM12B, RBM14, RBM15, RBM15B, RBM17, RBM18, RBM19, RBM20, RBM22, RBM23, RBM24, RBM25, RBM26,
RBM27, RBM28, RBM3, RBM33, RBM34, RBM38, RBM39, RBM4, RBM42, RBM43, RBM44, RBM45, RBM46, RBM47, RBM48, RBM4B, RBM5, RBM6, RBM7, RBM8A, RBMS1, RBMS2, RBMS3, RBMX, RBMX2,
RBMXL1, RBMXL2, RBP2, RBP5, RBP7, RBPJ, RBPJL, RBPMS, RBPMS2, RBSN, RBX1, RC3H1, RC3H2, RCAN1, RCAN2, RCAN3, RCBTB1, RCBTB2, RCC1, RCC1L, RCC2, RCCD1, RCE1, RCHY1, RCL1,
RCN1, RCN2, RCN3, RCOR1, RCOR2, RCOR3, RCSD1, RDH10, RDH11, RDH13, RDH14, RDH5, RDM1, RDX, REC8, RECQL, RECQL4, RECQL5, REEP3, REEP4, REEP5, REEP6, REG1A, REG4, REL,
RELA, RELB, RELCH, RELL1, RELL2, RELN, RELT, REM1, REM2, REN, RENBP, REPIN1, REPS1, RER1, RERE, RERG, RERGL, RESF1, REST, RET, RETREG1, RETREG2, RETREG3, RETSAT, REV1,
REV3L, REX1BD, REXO1, REXO2, REXO4, REXO5, RFC1, RFC2, RFC3, RFC4, RFC5, RFESD, RFFL, RFK, RFLNA, RFPL2, RFPL3, RFT1, RFTN1, RFTN2, RFWD3, RFX1, RFX2, RFX3, RFX4,
RFX5, RFX6, RFX7, RFX8, RFXANK, RFXAP, RGCC, RGL1, RGL2, RGL3, RGL4, RGMA, RGMB, RGP1, RGPD8, RGR, RGS1, RGS10, RGS12, RGS13, RGS14, RGS16, RGS17, RGS18, RGS19,
RGS2, RGS20, RGS22, RGS3, RGS4, RGS5, RGS6, RGS7, RGS7BP, RGS9, RGS9BP, RHBDD1, RHBDD2, RHBDD3, RHBDF1, RHBDF2, RHBDL1, RHBDL2, RHBDL3, RHBG, RHCE, RHCG, RHEB, RHEBL1, RHEX,
RHNO1, RHOA, RHOB, RHOBTB1, RHOBTB2, RHOBTB3, RHOC, RHOD, RHOF, RHOG, RHOH, RHOJ, RHOQ, RHOT1, RHOT2, RHOU, RHOV, RHPN1, RHPN2, RIBC1, RIBC2, RIC1, RIC3, RIC8A, RIC8B,
RICTOR, RIDA, RIF1, RIGI, RILP, RILPL1, RILPL2, RIMKLA, RIMKLB, RIMOC1, RIMS1, RIMS2, RIMS3, RIMS4, RIN1, RIN2, RIN3, RING1, RINL, RINT1, RIOK1, RIOK2, RIOK3, RIOX1, RIOX2,
RIPK1, RIPK2, RIPK4, RIPOR1, RIPOR2, RIPOR3, RIPPLY3, RIT1, RITA1, RLBP1, RLF, RLIM, RMC1, RMDN1, RMDN2, RMDN3, RMI1, RMI2, RMND1, RMND5A, RMND5B, RMP64, RNASE11, RNASE4, RNASE6,
RNASE7, RNASEH1, RNASEH2A, RNASEH2B, RNASEH2C, RNASEK, RNASEK-C17orf49, RNASEL, RNASET2, RND1, RND2, RND3, RNF10, RNF103, RNF11, RNF111, RNF113A, RNF113B, RNF114, RNF115, RNF121, RNF123, RNF125, RNF126, RNF13,
RNF130, RNF135, RNF138, RNF139, RNF14, RNF141, RNF144A, RNF144B, RNF145, RNF146, RNF149, RNF150, RNF151, RNF152, RNF157, RNF166, RNF167, RNF168, RNF169, RNF17, RNF170, RNF175, RNF180, RNF181, RNF183,
RNF185, RNF186, RNF187, RNF19A, RNF19B, RNF2, RNF20, RNF207, RNF208, RNF212, RNF212B, RNF213, RNF214, RNF215, RNF216, RNF217, RNF220, RNF222, RNF223, RNF224, RNF225, RNF227, RNF24, RNF25, RNF26,
RNF31, RNF32, RNF34, RNF38, RNF39, RNF4, RNF40, RNF41, RNF43, RNF44, RNF5, RNF6, RNF7, RNF8, RNFT1, RNFT2, RNGTT, RNH1, RNLS, RNMT, RNPC3, RNPEP, RNPS1, RO60, ROBO1,
ROBO2, ROBO3, ROBO4, ROCK1, ROCK2, ROGDI, ROM1, ROMO1, ROPN1L, ROR1, ROR2, RORA, RORC, ROS1, RP1, RP1L1, RP2, RP9, RPA1, RPA2, RPA3, RPAIN, RPAP1, RPAP2, RPAP3,
RPE, RPF1, RPF2, RPGR, RPGRIP1L, RPH3A, RPH3AL, RPIA, RPL10, RPL10A, RPL11, RPL12, RPL13, RPL13A, RPL14, RPL15, RPL17, RPL17-C18orf32, RPL18, RPL18A, RPL19, RPL21, RPL22, RPL22L1, RPL23,
RPL23A, RPL24, RPL26, RPL26L1, RPL27, RPL27A, RPL28, RPL29, RPL3, RPL30, RPL31, RPL32, RPL34, RPL35, RPL35A, RPL36, RPL36A, RPL36A-HNRNPH2, RPL36AL, RPL37, RPL37A, RPL38, RPL39, RPL39L, RPL3L,
RPL4, RPL41, RPL5, RPL6, RPL7, RPL7A, RPL7L1, RPL8, RPL9, RPLP0, RPLP1, RPLP2, RPN1, RPN2, RPP14, RPP21, RPP25, RPP25L, RPP30, RPP38, RPP40, RPRD1A, RPRD1B, RPRD2, RPRM,
RPRML, RPS10, RPS10-NUDT3, RPS11, RPS12, RPS13, RPS14, RPS15, RPS15A, RPS16, RPS17, RPS18, RPS19, RPS19BP1, RPS2, RPS20, RPS21, RPS23, RPS24, RPS25, RPS26, RPS27, RPS27A, RPS27L, RPS28,
RPS29, RPS3, RPS3A, RPS4X, RPS4Y1, RPS5, RPS6, RPS6KA1, RPS6KA2, RPS6KA3, RPS6KA4, RPS6KA5, RPS6KA6, RPS6KB1, RPS6KB2, RPS6KC1, RPS6KL1, RPS7, RPS8, RPS9, RPSA, RPTOR, RPUSD1, RPUSD2, RPUSD3,
RPUSD4, RRAD, RRAGA, RRAGB, RRAGC, RRAGD, RRAS, RRAS2, RRBP1, RREB1, RRM1, RRM2, RRM2B, RRN3, RRP1, RRP12, RRP15, RRP1B, RRP36, RRP7A, RRP8, RRP9, RRS1, RSAD1, RSAD2,
RSBN1, RSBN1L, RSF1, RSL1D1, RSL24D1, RSPH1, RSPH14, RSPH3, RSPH4A, RSPH6A, RSPH9, RSPO1, RSPO2, RSPO4, RSPRY1, RSRC1, RSRC2, RSRP1, RSU1, RTBDN, RTCA, RTCB, RTEL1, RTEL1-TNFRSF6B, RTF1,
RTF2, RTKN, RTKN2, RTL10, RTL3, RTL5, RTL6, RTL8A, RTL8B, RTL8C, RTN2, RTN3, RTN4, RTN4IP1, RTN4R, RTN4RL1, RTN4RL2, RTP1, RTP4, RTRAF, RTTN, RUBCN, RUBCNL, RUFY1, RUFY3,
RUFY4, RUMY1, RUMY2, RUNDC1, RUNDC3A, RUNDC3B, RUNX1, RUNX1T1, RUNX2, RUNX3, RUSC1, RUSC2, RUSF1, RUVBL1, RUVBL2, RWDD1, RWDD2A, RWDD2B, RWDD3, RWDD4, RXFP1, RXFP4, RXRA, RXRB, RXYLT1,
RYBP, RYK, RYR1, RYR2, RYR3, S100A1, S100A10, S100A11, S100A12, S100A13, S100A14, S100A16, S100A2, S100A3, S100A4, S100A5, S100A6, S100A7, S100A7A, S100A8, S100A9, S100B, S100P, S100PBP, S100Z,
S1PR1, S1PR2, S1PR3, S1PR5, SAA1, SAA2, SAA2-SAA4, SAAL1, SAC3D1, SACK1A, SACK1B, SACK1C, SACK1D, SACK1E, SACK1F, SACK1G, SACK1H, SACM1L, SACS, SAE1, SAFB, SAFB2, SAGE1, SALL1, SALL2,
SALL4, SAMD10, SAMD11, SAMD12, SAMD13, SAMD14, SAMD15, SAMD3, SAMD4A, SAMD4B, SAMD5, SAMD8, SAMD9, SAMD9L, SAMHD1, SAMM50, SAMSN1, SAMTOR, SANBR, SAP130, SAP18, SAP25, SAP30, SAP30BP, SAP30L,
SAPCD2, SAR1A, SAR1B, SARAF, SARDH, SARNP, SARS1, SARS2, SART1, SART3, SASH1, SASH3, SASS6, SAT1, SAT2, SATB1, SATB2, SATL1, SAV1, SAXO1, SAXO2, SAXO4, SAXO5, SAXO6, SAYSD1,
SBDS, SBF1, SBF2, SBK2, SBK3, SBNO1, SBNO2, SBSN, SBSPON, SC5D, SCAF1, SCAF11, SCAF4, SCAF8, SCAI, SCAMP1, SCAMP2, SCAMP3, SCAMP4, SCAMP5, SCAND1, SCAND3, SCAP, SCAPER, SCARA3,
SCARA5, SCARB1, SCARB2, SCARF1, SCARF2, SCD, SCD5, SCEL, SCFD1, SCFD2, SCG2, SCG5, SCGB1D2, SCGB2B2, SCGB3A1, SCGN, SCHIP1, SCIN, SCLT1, SCLY, SCMH1, SCML1, SCML4, SCN1A, SCN1B,
SCN2A, SCN3A, SCN3B, SCN4A, SCN4B, SCN5A, SCN8A, SCN9A, SCNM1, SCNN1A, SCNN1D, SCNN1G, SCO1, SCO2, SCOC, SCP2, SCPEP1, SCRIB, SCRN1, SCRN2, SCRN3, SCRT1, SCUBE1, SCUBE2, SCUBE3,
SCYGR1, SCYGR6, SCYL1, SCYL2, SCYL3, SDAD1, SDC1, SDC2, SDC4, SDCBP, SDCBP2, SDCCAG8, SDE2, SDF2, SDF2L1, SDF4, SDHA, SDHAF1, SDHAF2, SDHAF3, SDHAF4, SDHB, SDHC, SDHD, SDK1,
SDK2, SDR16C5, SDR39U1, SDR42E1, SDS, SDSL, SEC11A, SEC11C, SEC13, SEC14L1, SEC14L2, SEC14L3, SEC14L4, SEC14L5, SEC16A, SEC16B, SEC22A, SEC22B, SEC22C, SEC23A, SEC23B, SEC23IP, SEC24A, SEC24B, SEC24C,
SEC24D, SEC31A, SEC31B, SEC61A1, SEC61A2, SEC61B, SEC61G, SEC62, SEC63, SECISBP2, SECISBP2L, SECTM1, SEH1L, SEL1L, SEL1L2, SEL1L3, SELE, SELENBP1, SELENOF, SELENOH, SELENOI, SELENOK, SELENOM, SELENON, SELENOO,
SELENOP, SELENOS, SELENOT, SELENOV, SELENOW, SELL, SELPLG, SEM1, SEMA3A, SEMA3B, SEMA3C, SEMA3D, SEMA3E, SEMA3F, SEMA3G, SEMA4A, SEMA4B, SEMA4C, SEMA4D, SEMA4F, SEMA5A, SEMA5B, SEMA6A, SEMA6B, SEMA6C,
SEMA7A, SEMG1, SENP1, SENP2, SENP3, SENP3-EIF4A1, SENP5, SENP6, SENP7, SENP8, SEPHS1, SEPHS2, SEPSECS, SEPTIN1, SEPTIN10, SEPTIN11, SEPTIN2, SEPTIN3, SEPTIN4, SEPTIN5, SEPTIN6, SEPTIN7, SEPTIN8, SEPTIN9, SERAC1,
SERBP1, SERF2, SERGEF, SERHL2, SERINC1, SERINC2, SERINC3, SERINC4, SERINC5, SERP1, SERP2, SERPINA1, SERPINA3, SERPINA5, SERPINB1, SERPINB11, SERPINB13, SERPINB2, SERPINB3, SERPINB4, SERPINB5, SERPINB6, SERPINB7, SERPINB8, SERPINB9,
SERPINE1, SERPINE2, SERPINE3, SERPINF1, SERPING1, SERPINH1, SERPINI1, SERTAD1, SERTAD2, SERTAD3, SERTAD4, SERTM1, SERTM2, SESN1, SESN2, SESN3, SESTD1, SET, SETBP1, SETD1A, SETD1B, SETD2, SETD3, SETD4, SETD5,
SETD6, SETD7, SETD9, SETDB1, SETDB2, SETMAR, SETX, SEZ6, SEZ6L, SEZ6L2, SF1, SF3A1, SF3A2, SF3A3, SF3B1, SF3B2, SF3B3, SF3B4, SF3B5, SF3B6, SFI1, SFMBT1, SFMBT2, SFN, SFPQ,
SFR1, SFRP1, SFRP2, SFRP4, SFRP5, SFSWAP, SFT2D1, SFT2D2, SFT2D3, SFTA3, SFTPA1, SFTPB, SFTPD, SFXN2, SFXN3, SFXN4, SFXN5, SGCA, SGCB, SGCE, SGF29, SGIP1, SGK1, SGK3, SGMS1,
SGMS2, SGO1, SGO2, SGPL1, SGPP1, SGPP2, SGSH, SGSM1, SGSM2, SGSM3, SGTA, SGTB, SH2B1, SH2B2, SH2B3, SH2D1B, SH2D2A, SH2D3A, SH2D3C, SH2D4A, SH2D4B, SH2D5, SH2D6, SH2D7, SH3BGR,
SH3BGRL, SH3BGRL2, SH3BGRL3, SH3BP1, SH3BP2, SH3BP4, SH3BP5, SH3BP5L, SH3D19, SH3GL1, SH3GL2, SH3GLB1, SH3GLB2, SH3KBP1, SH3PXD2A, SH3RF1, SH3RF2, SH3RF3, SH3TC1, SH3TC2, SH3YL1, SHANK2, SHANK3, SHARPIN, SHB,
SHBG, SHC1, SHC2, SHC3, SHC4, SHCBP1L, SHE, SHF, SHFL, SHH, SHISA2, SHISA3, SHISA4, SHISA5, SHISA6, SHISA7, SHISA8, SHISA9, SHISAL1, SHISAL2A, SHISAL2B, SHKBP1, SHLD1, SHLD2, SHLD3,
SHMT1, SHMT2, SHOC1, SHOC2, SHOX2, SHPK, SHPRH, SHQ1, SHROOM1, SHROOM2, SHROOM3, SHROOM4, SHTN1, SI, SIAE, SIAH1, SIAH2, SIDT1, SIDT2, SIGIRR, SIGLEC10, SIGLEC15, SIGLEC6, SIGMAR1, SIK2,
SIK3, SIKE1, SIL1, SIM1, SIM2, SIN3A, SIN3B, SINHCAF, SIPA1, SIPA1L1, SIPA1L2, SIPA1L3, SIRAL1, SIRAL2, SIRPA, SIRPB2, SIRPG, SIRT1, SIRT2, SIRT3, SIRT4, SIRT5, SIRT6, SIRT7, SIT1,
SIVA1, SIX1, SIX2, SIX4, SIX5, SKA1, SKA2, SKA3, SKAP1, SKAP2, SKI, SKIC2, SKIC3, SKIC8, SKIDA1, SKIL, SKOR2, SKP1, SKP2, SLA, SLAIN1, SLAIN2, SLAMF7, SLAMF8, SLBP,
SLC10A3, SLC10A6, SLC10A7, SLC11A2, SLC12A1, SLC12A2, SLC12A4, SLC12A5, SLC12A6, SLC12A7, SLC12A8, SLC12A9, SLC13A2, SLC13A3, SLC13A5, SLC14A2, SLC15A1, SLC15A2, SLC15A3, SLC15A4, SLC16A1, SLC16A10, SLC16A11, SLC16A13, SLC16A14,
SLC16A2, SLC16A3, SLC16A5, SLC16A6, SLC16A7, SLC16A9, SLC17A3, SLC17A5, SLC17A6, SLC17A7, SLC17A9, SLC18A1, SLC18A2, SLC18A3, SLC18B1, SLC19A2, SLC19A3, SLC1A1, SLC1A3, SLC1A4, SLC1A5, SLC1A6, SLC1A7, SLC20A1, SLC20A2,
SLC22A11, SLC22A15, SLC22A16, SLC22A2, SLC22A23, SLC22A3, SLC22A31, SLC22A4, SLC22A5, SLC22A8, SLC23A1, SLC24A1, SLC24A2, SLC24A3, SLC25A1, SLC25A10, SLC25A11, SLC25A12, SLC25A13, SLC25A14, SLC25A15, SLC25A16, SLC25A17, SLC25A18, SLC25A19,
SLC25A2, SLC25A20, SLC25A21, SLC25A22, SLC25A23, SLC25A24, SLC25A25, SLC25A26, SLC25A27, SLC25A28, SLC25A29, SLC25A3, SLC25A30, SLC25A31, SLC25A32, SLC25A33, SLC25A34, SLC25A35, SLC25A36, SLC25A37, SLC25A38, SLC25A39, SLC25A4, SLC25A40, SLC25A42,
SLC25A43, SLC25A44, SLC25A45, SLC25A46, SLC25A48, SLC25A5, SLC25A51, SLC25A52, SLC25A53, SLC25A6, SLC26A11, SLC26A2, SLC26A4, SLC26A6, SLC26A7, SLC26A8, SLC26A9, SLC27A1, SLC27A2, SLC27A3, SLC27A4, SLC27A5, SLC27A6, SLC28A3, SLC29A1,
SLC29A2, SLC29A3, SLC29A4, SLC2A1, SLC2A10, SLC2A11, SLC2A13, SLC2A14, SLC2A3, SLC2A4, SLC2A4RG, SLC2A5, SLC2A6, SLC2A7, SLC2A8, SLC2A9, SLC30A1, SLC30A10, SLC30A2, SLC30A5, SLC30A6, SLC30A7, SLC30A8, SLC30A9, SLC31A1,
SLC31A2, SLC32A1, SLC33A1, SLC33A2, SLC34A1, SLC34A2, SLC34A3, SLC35A1, SLC35A2, SLC35A3, SLC35A4, SLC35A5, SLC35B1, SLC35B2, SLC35B3, SLC35B4, SLC35C1, SLC35D1, SLC35D2, SLC35D3, SLC35D4, SLC35E1, SLC35E2A, SLC35E2B, SLC35E3,
SLC35E4, SLC35F1, SLC35F2, SLC35F3, SLC35F5, SLC35F6, SLC35G1, SLC35G2, SLC35G6, SLC35H1, SLC36A1, SLC36A4, SLC37A1, SLC37A2, SLC37A3, SLC38A1, SLC38A10, SLC38A11, SLC38A12, SLC38A2, SLC38A6, SLC38A7, SLC38A8, SLC38A9, SLC39A1,
SLC39A10, SLC39A11, SLC39A12, SLC39A13, SLC39A14, SLC39A2, SLC39A3, SLC39A4, SLC39A6, SLC39A7, SLC39A8, SLC39A9, SLC3A2, SLC40A1, SLC41A1, SLC41A2, SLC41A3, SLC43A1, SLC43A2, SLC43A3, SLC44A1, SLC44A2, SLC44A3, SLC45A1, SLC45A3,
SLC45A4, SLC46A1, SLC46A2, SLC46A3, SLC47A1, SLC47A2, SLC48A1, SLC49A3, SLC49A4, SLC4A1, SLC4A10, SLC4A11, SLC4A1AP, SLC4A2, SLC4A4, SLC4A5, SLC4A7, SLC4A8, SLC4A9, SLC50A1, SLC51A, SLC51B, SLC52A2, SLC52A3, SLC5A1,
SLC5A2, SLC5A3, SLC5A6, SLC5A7, SLC60A1, SLC60A2, SLC61A1, SLC66A1, SLC66A1LP, SLC66A2, SLC66A3, SLC67A1, SLC67A1-AS, SLC67A2, SLC68A1, SLC6A11, SLC6A14, SLC6A15, SLC6A16, SLC6A17, SLC6A19, SLC6A2, SLC6A20, SLC6A4, SLC6A5,
SLC6A6, SLC6A7, SLC6A8, SLC6A9, SLC71A1, SLC71A2, SLC71A3P, SLC75A1, SLC7A1, SLC7A10, SLC7A11, SLC7A13, SLC7A2, SLC7A5, SLC7A6, SLC7A6OS, SLC7A7, SLC7A8, SLC7A9, SLC8A2, SLC8A3, SLC8B1, SLC9A1, SLC9A2, SLC9A5,
SLC9A6, SLC9A7, SLC9A8, SLC9A9, SLC9B1, SLC9B2, SLC9D1, SLCO2A1, SLCO2B1, SLCO3A1, SLCO4A1, SLCO4C1, SLCO5A1, SLF1, SLF2, SLFN11, SLFN12, SLFN12L, SLFN13, SLFN5, SLFNL1, SLIRP, SLIRP-OT1, SLIT1, SLIT2,
SLITRK2, SLITRK3, SLITRK5, SLITRK6, SLK, SLMAP, SLN, SLPI, SLTM, SLU7, SLURP2, SLX4, SLX4IP, SLX9, SMAD1, SMAD2, SMAD3, SMAD4, SMAD5, SMAD6, SMAD7, SMAGP, SMAP1, SMAP2, SMARCA1,
SMARCA2, SMARCA4, SMARCA5, SMARCAD1, SMARCAL1, SMARCC1, SMARCC2, SMARCD1, SMARCD2, SMARCD3, SMARCE1, SMC1A, SMC1B, SMC2, SMC3, SMC4, SMC5, SMC6, SMCHD1, SMCO4, SMCR8, SMDT1, SMG1, SMG5, SMG6,
SMG7, SMG8, SMG9, SMIM1, SMIM10, SMIM10L1, SMIM12, SMIM13, SMIM14, SMIM15, SMIM17, SMIM19, SMIM20, SMIM22, SMIM24, SMIM26, SMIM29, SMIM30, SMIM31, SMIM32, SMIM33, SMIM35, SMIM36, SMIM39, SMIM41,
SMIM43, SMIM5, SMIM7, SMIM8, SMIM9, SMKR1, SMNDC1, SMO, SMOC1, SMOC2, SMOX, SMPD1, SMPD2, SMPD3, SMPD4, SMPDL3A, SMPDL3B, SMS, SMTN, SMU1, SMUG1, SMURF1, SMURF2, SMYD2, SMYD3,
SMYD4, SMYD5, SNAI1, SNAI2, SNAI3, SNAP23, SNAP25, SNAP29, SNAP47, SNAP91, SNAPC1, SNAPC2, SNAPC3, SNAPC4, SNAPC5, SNAPIN, SNCA, SNCAIP, SNCB, SND1, SNED1, SNF8, SNIP1, SNORC, SNPH,
SNRK, SNRNP200, SNRNP25, SNRNP27, SNRNP35, SNRNP40, SNRNP48, SNRNP70, SNRPA, SNRPA1, SNRPB, SNRPB2, SNRPC, SNRPD1, SNRPD2, SNRPD3, SNRPE, SNRPF, SNRPG, SNRPN, SNTA1, SNTB2, SNTG1, SNTG2, SNU13,
SNUPN, SNURF, SNW1, SNX1, SNX10, SNX11, SNX12, SNX13, SNX14, SNX15, SNX16, SNX17, SNX18, SNX19, SNX2, SNX20, SNX21, SNX24, SNX25, SNX27, SNX29, SNX3, SNX30, SNX32, SNX33,
SNX4, SNX5, SNX6, SNX7, SNX8, SNX9, SOAT1, SOAT2, SOBP, SOCS1, SOCS2, SOCS3, SOCS4, SOCS5, SOCS6, SOCS7, SOD1, SOD2, SOD3, SOHLH2, SON, SORBS1, SORBS2, SORBS3, SORCS1,
SORCS2, SORCS3, SORD, SORL1, SORT1, SOS1, SOS2, SOWAHB, SOWAHC, SOWAHD, SOX1, SOX12, SOX13, SOX14, SOX15, SOX17, SOX18, SOX2, SOX21, SOX30, SOX5, SOX6, SOX7, SOX8, SOX9,
SP1, SP100, SP110, SP140, SP140L, SP2, SP3, SP4, SP5, SP6, SP7, SP9, SPA17, SPAAR, SPACA1, SPACA4, SPACA5, SPACA6, SPACA7, SPACA9, SPACDR, SPAG1, SPAG16, SPAG17, SPAG4,
SPAG5, SPAG6, SPAG7, SPAG8, SPAG9, SPARC, SPARCL1, SPART, SPAST, SPATA1, SPATA12, SPATA13, SPATA16, SPATA17, SPATA18, SPATA2, SPATA20, SPATA24, SPATA2L, SPATA3, SPATA31G1, SPATA32, SPATA33, SPATA4, SPATA6,
SPATA7, SPATC1, SPATC1L, SPATS1, SPATS2, SPATS2L, SPC24, SPC25, SPCS1, SPCS2, SPCS3, SPDEF, SPDL1, SPDYC, SPECC1, SPECC1L, SPEF1, SPEF2, SPEG, SPEM3, SPEN, SPESP1, SPG11, SPG21, SPG7,
SPHK1, SPHK2, SPHKAP, SPI1, SPIB, SPIC, SPICE1, SPIDR, SPIN1, SPIN2B, SPIN3, SPIN4, SPINDOC, SPINK13, SPINK2, SPINK4, SPINK5, SPINT1, SPINT2, SPINT4, SPIRE1, SPIRE2, SPMAP2, SPMAP2L, SPMIP3,
SPMIP4, SPMIP5, SPNS1, SPNS2, SPO11, SPOCD1, SPOCK2, SPON1, SPON2, SPOP, SPOUT1, SPP1, SPPL2A, SPPL2B, SPPL3, SPR, SPRED1, SPRED2, SPRED3, SPRING, SPRR1B, SPRR2A, SPRR2D, SPRTN, SPRY1,
SPRY2, SPRY3, SPRY4, SPRYD3, SPRYD4, SPRYD7, SPSB1, SPSB2, SPSB3, SPSB4, SPTAN1, SPTB, SPTBN1, SPTBN2, SPTBN4, SPTBN5, SPTLC1, SPTLC2, SPTLC3, SPTSSA, SPTSSB, SPTY2D1, SPX, SQLE, SQOR
